Organism: Mus musculus
Source: Enrichr library MGI Mammalian Phenotype Level 4 2024
Set type: genes associated with a phenotype
Resource: http://www.informatics.jax.org/

Genes (9):
Acsl4, Adamts1, Cables1, Cbl, Gpc3, Lrp2, Ovol1, Pgr, Prkce

Gene set: Dilated Uterus MP:0001123
